Organism: Mus musculus
Source: Enrichr library MGI Mammalian Phenotype 2017
Set type: genes associated with a phenotype

Genes (18):
Cul9, Rint1, Mcm8, Pcsk6, Fshr, Htatip2, Inha, Atm, Mcm9, Smad4, Foxo3, Sav1, Trim37, Men1, Sptbn1, Cdkn1b, Bap1, Trp53

Gene set: MP:0008000 increased ovary tumor incidence
